# distorted hair follicle pattern

Organism: Mus musculus (genes given as human orthologs)
Source: Harmonizome dataset MPO Gene-Phenotype Associations
Set type: phenotype
Association: gene-phenotype associations from phenotyping studies of knockout mice
Measurement: association by various assays depending on phenotype

twisted or contorted configuration of the arrangement of hair follicles in the skin (Mammalian Phenotype Ontology, MP_0000384)

Genes (13):
SFN, FARP2, SCD, LRIG1, CPAP, RELA, MYSM1, C8orf44-SGK3, ADAM17, DSG4, PRMT2, RAD18, EGFR

Link: http://www.informatics.jax.org/searches/Phat.cgi?id=MP:0000384
